# protein activity: increased (inorganic phosphate)

Organism: Saccharomyces cerevisiae S288C
Source: Saccharomyces Genome Database phenotype annotations

Genes whose perturbation gives this phenotype (3):
- PHO80 (Pho80p): misexpression, classical genetics, high-pI medium, activity increased in the presence of repressed (high-Pi) conditions; strains contain the pho3-1 mut PMID:3915785; misexpression, classical genetics, high-pI medium, activity increased in the presence of repressed (high-Pi) conditions PMID:4570606; conditional, classical genetics, elevated temperature (35°C) PMID:1097406
- PHO84 (phosphate transporter PHO84): misexpression, classical genetics, high-pI medium, activity increased in the presence of repressed (high-Pi) conditions; strains contain the pho3-1 mut PMID:3915785; conditional, classical genetics, elevated temperature (35°C) PMID:1097406
- PHO85 (cyclin-dependent serine/threonine-protein kinase PHO85): conditional, classical genetics, elevated temperature (35°C) PMID:1097406

Parent terms: is a protein activity: increased
